LINC01287
Homo sapiens, Enrichr library lncHUB lncRNA Co-Expression

Set type: genes whose expression correlates most with the named gene across public RNA-seq samples
Resource: https://amp.pharm.mssm.edu/lnchub/

Genes (100):
- ABCG5 (ATP binding cassette subfamily G member 5)
- ABCG8 (ATP binding cassette subfamily G member 8)
- AGXT (alanine--glyoxylate aminotransferase)
- AKR1C4 (aldo-keto reductase family 1 member C4)
- AKR1C8 (aldo-keto reductase family 1 member C8)
- AMBP (alpha-1-microglobulin/bikunin precursor)
- APOH (apolipoprotein H)
- ARG1 (arginase 1)
- CES1 (carboxylesterase 1)
- COX7B2 (cytochrome c oxidase subunit 7B2)
- CSAG1 (chondrosarcoma associated gene 1)
- CSAG2 (CSAG family member 2)
- CSAG3 (CSAG family member 3)
- CT55 (cancer/testis antigen 55)
- CTAG2 (cancer/testis antigen 2)
- CYP7A1 (cytochrome P450 family 7 subfamily A member 1)
- DCAF4L2 (DDB1 and CUL4 associated factor 4 like 2)
- DCAF8L2 (DDB1 and CUL4 associated factor 8 like 2)
- DDX53 (DEAD-box helicase 53)
- F12 (coagulation factor XII)
- F2 (coagulation factor II, thrombin)
- FAM133A (family with sequence similarity 133 member A)
- FGGY (FGGY carbohydrate kinase domain containing)
- GAGE1 (G antigen 1)
- GAGE10 (G antigen 10)
- GAGE12B (G antigen 12B)
- GAGE12C (G antigen 12C)
- GAGE12D (G antigen 12D)
- GAGE12E (G antigen 12E)
- GAGE12F (G antigen 12F)
- GAGE12G (G antigen 12G)
- GAGE12H (G antigen 12H)
- GAGE12J (G antigen 12J)
- GAGE13 (G antigen 13)
- GAGE2A (G antigen 2A)
- GAGE2E (G antigen 2E)
- GBP7 (guanylate binding protein 7)
- GC (GC vitamin D binding protein)
- GLYCTK (glycerate kinase)
- GPR88 (G protein-coupled receptor 88)
- GTSF1 (gametocyte specific factor 1)
- ITIH1 (inter-alpha-trypsin inhibitor heavy chain 1)
- KNG1 (kininogen 1)
- LBX2 (ladybird homeobox 2)
- MAGEA1 (MAGE family member A1)
- MAGEA12 (MAGE family member A12)
- MAGEA2 (MAGE family member A2)
- MAGEA2B (MAGE family member A2B)
- MAGEA3 (MAGE family member A3)
- MAGEA6 (MAGE family member A6)
- MAGEC1 (MAGE family member C1)
- MAGEC2 (MAGE family member C2)
- MLXIPL (MLX interacting protein like)
- NAA11 (N-alpha-acetyltransferase 11, NatA catalytic subunit)
- NR1I3 (nuclear receptor subfamily 1 group I member 3)
- OR5H2 (olfactory receptor family 5 subfamily H member 2)
- OR5H6 (olfactory receptor family 5 subfamily H member 6)
- OR8A1 (olfactory receptor family 8 subfamily A member 1)
- OR8G1 (olfactory receptor family 8 subfamily G member 1)
- OR8G5 (olfactory receptor family 8 subfamily G member 5)
- OSGIN1 (oxidative stress induced growth inhibitor 1)
- OXER1 (oxoeicosanoid receptor 1)
- PAGE1 (PAGE family member 1)
- PAGE2 (PAGE family member 2)
- PAGE2B (PAGE family member 2B)
- PAGE5 (PAGE family member 5)
- PIPOX (pipecolic acid and sarcosine oxidase)
- PPP4R3C (protein phosphatase 4 regulatory subunit 3C)
- PRAMEF27 (PRAME family member 27)
- RBMY1A1 (RNA binding motif protein Y-linked family 1 member A1)
- RBMY1B (RNA binding motif protein Y-linked family 1 member B)
- RBMY1D (RNA binding motif protein Y-linked family 1 member D)
- RBMY1E (RNA binding motif protein Y-linked family 1 member E)
- RBMY1F (RNA binding motif protein Y-linked family 1 member F)
- RBMY1J (RNA binding motif protein Y-linked family 1 member J)
- RBP4 (retinol binding protein 4)
- RFPL4B (ret finger protein like 4B)
- RTN4RL2 (reticulon 4 receptor like 2)
- SLCO6A1 (solute carrier organic anion transporter family member 6A1)
- SMLR1 (small leucine rich protein 1)
- SPATA31D1 (SPATA31 subfamily D member 1)
- SSX1 (SSX family member 1)
- SSX2 (SSX family member 2)
- SSX2B (SSX family member 2B)
- SSX3 (SSX family member 3)
- SSX7 (SSX family member 7)
- TF (transferrin)
- TGIF2LX (TGFB induced factor homeobox 2 like X-linked)
- TPTE (transmembrane phosphatase with tensin homology)
- TUBA3C (tubulin alpha 3c)
- VCX (variable charge X-linked)
- VCX2 (variable charge X-linked 2)
- VCX3A (variable charge X-linked 3A)
- VCX3B (variable charge X-linked 3B)
- VTN (vitronectin)
- XAGE1A (X antigen family member 1A)
- XAGE1B (X antigen family member 1B)
- XAGE5 (X antigen family member 5)
- XYLB (xylulokinase)
- ZNF735 (zinc finger protein 735)
